EIF4A1
Homo sapiens, miEAA, NPInter mature

microRNAs (34):
hsa-miR-3064-3p, hsa-miR-320d, hsa-miR-744-3p, hsa-miR-370-3p, hsa-miR-378a-5p, hsa-miR-361-3p, hsa-miR-320b, hsa-miR-190b-5p, hsa-miR-668-3p, hsa-miR-93-3p, hsa-miR-6504-3p, hsa-miR-145-3p, hsa-miR-299-3p, hsa-miR-335-3p, hsa-miR-212-5p, hsa-miR-494-3p, hsa-miR-22-3p, hsa-miR-149-3p, hsa-miR-190a-5p, hsa-miR-324-3p, hsa-miR-320c, hsa-miR-219a-5p, hsa-miR-23b-3p, hsa-miR-204-3p, hsa-miR-362-5p,
hsa-miR-329-3p, hsa-miR-211-3p, hsa-miR-769-3p, hsa-miR-216a-3p, hsa-miR-615-3p, hsa-miR-877-3p, hsa-miR-5195-3p, hsa-miR-127-5p, hsa-miR-4429
